Organism: Danio rerio
Source: Gene Ontology annotations
Aspect: biological process
Evidence codes: IBA biological aspect of ancestor

Genes annotated directly (1):
- ada (adenosine deaminase): involved in, IBA

GO term: negative regulation of adenosine receptor signaling pathway
Any process that stops, prevents, or reduces the frequency, rate or extent of the adenosine receptor signaling pathway. The adenosine receptor pathway is the series of molecular signals generated as a consequence of an adenosine receptor binding to one of its physiological ligands.
Identifier: GO:0060169
Synonyms: negative regulation of adenosine receptor signalling pathway
Parent terms: is a negative regulation of G protein-coupled receptor signaling pathway; is a regulation of adenosine receptor signaling pathway
Regulates: negatively regulates G protein-coupled adenosine receptor signaling pathway
